# RNA 2',3'-cyclic phosphatase activity

Organism: Macaca mulatta
Source: Gene Ontology annotations
Aspect: molecular function
Evidence codes: IBA biological aspect of ancestor; IEA electronic annotation

Catalysis of the reaction: a 3'-end 2',3'-cyclophospho-ribonucleotide-RNA + 2 H2O = a 3'-end ribonucleotide-RNA + phosphate + H+.

Genes annotated directly (2):
- ANGEL1 (angel homolog 1): enables, IBA; IEA
- ANGEL2 (angel homolog 2): enables, IBA; IEA

Identifier: GO:0160272
Parent terms: is a phosphatase activity; is a catalytic activity, acting on RNA
